Set: PMC8095350-DataSheet2.docx-1-MAPK10 MAPK10
Species: Homo sapiens
Database: Enrichr library Rummagene kinases
Study: PMC8095350
Set type: gene sets mined from supplementary tables of open-access papers
Resource: https://rummagene.com/

Genes (37):
- ADH7 (alcohol dehydrogenase 7 (class IV), mu or sigma polypeptide)
- ADRA2B (adrenoceptor alpha 2B)
- ALDH3A1 (aldehyde dehydrogenase 3 family member A1)
- ATP12A (ATPase H+/K+ transporting non-gastric alpha2 subunit)
- AURKA (aurora kinase A)
- BCL2 (BCL2 apoptosis regulator)
- CA9 (carbonic anhydrase 9)
- CDC25C (cell division cycle 25C)
- CDK2 (cyclin dependent kinase 2)
- CES1 (carboxylesterase 1)
- CES1P1 (carboxylesterase 1 pseudogene 1)
- CLK3 (CDC like kinase 3)
- CNR1 (cannabinoid receptor 1)
- CYP11B1 (cytochrome P450 family 11 subfamily B member 1)
- CYP11B2 (cytochrome P450 family 11 subfamily B member 2)
- DPP4 (dipeptidyl peptidase 4)
- GABRA6 (gamma-aminobutyric acid type A receptor subunit alpha6)
- GRIA2 (glutamate ionotropic receptor AMPA type subunit 2)
- GRM4 (glutamate metabotropic receptor 4)
- HDAC10 (histone deacetylase 10)
- HDAC2 (histone deacetylase 2)
- HDAC6 (histone deacetylase 6)
- HTR2A (5-hydroxytryptamine receptor 2A)
- HTR6 (5-hydroxytryptamine receptor 6)
- MTNR1A (melatonin receptor 1A)
- MTNR1B (melatonin receptor 1B)
- NPC1L1 (NPC1 like intracellular cholesterol transporter 1)
- OPRM1 (opioid receptor mu 1)
- PDE10A (phosphodiesterase 10A)
- PDE5A (phosphodiesterase 5A)
- PGR (progesterone receptor)
- PPARG (peroxisome proliferator activated receptor gamma)
- PTGER1 (prostaglandin E receptor 1)
- PTPRC (protein tyrosine phosphatase receptor type C)
- RPS6KA2 (ribosomal protein S6 kinase A2)
- SCN9A (sodium voltage-gated channel alpha subunit 9)
- VCP (valosin containing protein)
